LINC02106
Homo sapiens, Enrichr library lncHUB lncRNA Co-Expression

Set type: genes whose expression correlates most with the named gene across public RNA-seq samples
Resource: https://amp.pharm.mssm.edu/lnchub/

Genes (100):
- ABCC8 (ATP binding cassette subfamily C member 8)
- ADA (adenosine deaminase)
- ARIH2OS (ARIH2 opposite strand lncRNA)
- ARL6IP4 (ARF like GTPase 6 interacting protein 4)
- BEND5 (BEN domain containing 5)
- C12orf42 (chromosome 12 open reading frame 42)
- C12orf57 (chromosome 12 open reading frame 57)
- C22orf31 (chromosome 22 open reading frame 31)
- C4orf50 (chromosome 4 open reading frame 50)
- CABP7 (calcium binding protein 7)
- CACNA1B (calcium voltage-gated channel subunit alpha1 B)
- CALML3 (calmodulin like 3)
- CALY (calcyon neuron specific vesicular protein)
- CAMK4 (calcium/calmodulin dependent protein kinase IV)
- CBFA2T3 (CBFA2/RUNX1 partner transcriptional co-repressor 3)
- CCL25 (C-C motif chemokine ligand 25)
- CD247 (CD247 molecule)
- CD3D (CD3 delta subunit of T-cell receptor complex)
- CD8B (CD8 subunit beta)
- CFC1 (cryptic, EGF-CFC family member 1)
- CFC1B (cryptic, EGF-CFC family member 1B)
- CLEC1A (C-type lectin domain family 1 member A)
- COX7A1 (cytochrome c oxidase subunit 7A1)
- CRYBA2 (crystallin beta A2)
- CTSV (cathepsin V)
- DMRTC1 (DMRT like family C1)
- EYA1 (EYA transcriptional coactivator and phosphatase 1)
- FAM124A (family with sequence similarity 124 member A)
- FAM163A (family with sequence similarity 163 member A)
- FAM240C (family with sequence similarity 240 member C)
- FBXL15 (F-box and leucine rich repeat protein 15)
- FLT3LG (fms related receptor tyrosine kinase 3 ligand)
- FOXN1 (forkhead box N1)
- GHRH (growth hormone releasing hormone)
- GIPR (gastric inhibitory polypeptide receptor)
- GMFG (glia maturation factor gamma)
- GP1BB (glycoprotein Ib platelet subunit beta)
- GUCY2F (guanylate cyclase 2F, retinal)
- HIC1 (HIC ZBTB transcriptional repressor 1)
- INAFM2 (InaF motif containing 2)
- ISL1 (ISL LIM homeobox 1)
- IZUMO4 (IZUMO family member 4)
- KCNH2 (potassium voltage-gated channel subfamily H member 2)
- KCNK16 (potassium two pore domain channel subfamily K member 16)
- KREMEN2 (kringle containing transmembrane protein 2)
- LAT (linker for activation of T cells)
- LHX3 (LIM homeobox 3)
- LRCOL1 (leucine rich colipase like 1)
- MC5R (melanocortin 5 receptor)
- MDP1 (magnesium dependent phosphatase 1)
- MED27 (mediator complex subunit 27)
- MEIG1 (meiosis/spermiogenesis associated 1)
- MSTN (myostatin)
- MTRFR (mitochondrial translation release factor in rescue)
- NAT14 (N-acetyltransferase 14 (putative))
- NEURL2 (neuralized E3 ubiquitin protein ligase 2)
- NREP (neuronal regeneration related protein)
- NTHL1 (nth like DNA glycosylase 1)
- OR14A16 (olfactory receptor family 14 subfamily A member 16)
- OVOL3 (ovo like zinc finger 3)
- OXCT2 (3-oxoacid CoA-transferase 2)
- PAX1 (paired box 1)
- PCBP3 (poly(rC) binding protein 3)
- PCSK1N (proprotein convertase subtilisin/kexin type 1 inhibitor)
- PEMT (phosphatidylethanolamine N-methyltransferase)
- PITHD1 (PITH domain containing 1)
- PNMA8B (PNMA family member 8B)
- POU2AF3 (POU class 2 homeobox associating factor 3)
- PPP2R3B (protein phosphatase 2 regulatory subunit B''beta)
- PSMB11 (proteasome subunit beta 11)
- PTCRA (pre T cell antigen receptor alpha)
- PTGIR (prostaglandin I2 receptor)
- PTPRN (protein tyrosine phosphatase receptor type N)
- PTPRN2 (protein tyrosine phosphatase receptor type N2)
- PVRIG (PVR related immunoglobulin domain containing)
- QTGAL (queuosine-tRNA galactosyltransferase)
- RHBDL1 (rhomboid like 1)
- RPL36 (ribosomal protein L36)
- RPS9 (ribosomal protein S9)
- RTBDN (retbindin)
- SCG5 (secretogranin V)
- SEPTIN1 (septin 1)
- SH2D6 (SH2 domain containing 6)
- SH2D7 (SH2 domain containing 7)
- SH3TC1 (SH3 domain and tetratricopeptide repeats 1)
- SLC46A1 (solute carrier family 46 member 1)
- SLCO5A1 (solute carrier organic anion transporter family member 5A1)
- SSTR3 (somatostatin receptor 3)
- SURF2 (surfeit 2)
- SYT5 (synaptotagmin 5)
- TAMALIN (trafficking regulator and scaffold protein tamalin)
- TBATA (thymus, brain and testes associated)
- TLE5 (TLE family member 5, transcriptional modulator)
- TMEM179 (transmembrane protein 179)
- TMIGD2 (transmembrane and immunoglobulin domain containing 2)
- TRPM5 (transient receptor potential cation channel subfamily M member 5)
- TZMP1 (transition zone microprotein 1)
- USP20 (ubiquitin specific peptidase 20)
- WNT4 (Wnt family member 4)
- ZAP70 (zeta chain of T cell receptor associated protein kinase 70)
